# Hmox1

Organism: Rattus norvegicus
Source: miEAA, miRTarBase mature

microRNAs (5):
rno-miR-29b-1-5p rno-let-7a-5p rno-let-7e-5p rno-let-7d-5p rno-miR-494-3p
